Set: MP_DECREASED_CELL_MIGRATION
Species: Mus musculus
Database: MSigDB 2026.2.Mm, Mammalian Phenotype Ontology
Description: reduced or slower movement of cells from one site to another, often occurring during developmental or chemotactic processes
Exact source: MP:0011805

Members (63):
- Ager (advanced glycosylation end product-specific receptor)
- Aggf1 (angiogenic factor with G patch and FHA domains 1)
- Appl1 (adaptor protein, phosphotyrosine interaction, PH domain and leucine zipper containing 1)
- Appl2 (adaptor protein, phosphotyrosine interaction, PH domain and leucine zipper containing 2)
- Arhgap45 (Rho GTPase activating protein 45)
- Arhgef28 (Rho guanine nucleotide exchange factor 28)
- Arhgef7 (Rho guanine nucleotide exchange factor)
- Arid5b (AT-rich interaction domain 5B)
- Arpc3 (actin related protein 2/3 complex, subunit 3)
- Bcas3 (BCAS3 microtubule associated cell migration factor)
- Btbd7 (BTB domain containing 7)
- Cav1 (caveolin 1, caveolae protein)
- Ccdc8 (coiled-coil domain containing 8)
- Cd151 (CD151 antigen)
- Cd22 (CD22 antigen)
- Cdc42ep1 (CDC42 effector protein 1)
- Clic4 (chloride intracellular channel 4)
- Cyld (CYLD lysine 63 deubiquitinase)
- Dcbld2 (discoidin, CUB and LCCL domain containing 2)
- Egfr (epidermal growth factor receptor)
- Ehd1 (EH-domain containing 1)
- Esyt2 (extended synaptotagmin-like protein 2)
- Flnb (filamin, beta)
- Fndc3b (fibronectin type III domain containing 3B)
- Fzr1 (fizzy and cell division cycle 20 related 1)
- Gmfg (glia maturation factor, gamma)
- Hhipl1 (hedgehog interacting protein-like 1)
- Ilk (integrin linked kinase)
- Itgb1 (integrin beta 1 (fibronectin receptor beta))
- Lgals7 (lectin, galactose binding, soluble 7)
- Map3k1 (mitogen-activated protein kinase kinase kinase 1)
- Mrc2 (mannose receptor, C type 2)
- Mtss1 (MTSS I-BAR domain containing 1)
- Mxra7 (matrix-remodelling associated 7)
- Myo9a (myosin IXa)
- Ncoa3 (nuclear receptor coactivator 3)
- Nfkb2 (nuclear factor of kappa light polypeptide gene enhancer in B cells 2, p49/p100)
- Nono (non-POU-domain-containing, octamer binding protein)
- Nox1 (NADPH oxidase 1)
- Palld (palladin, cytoskeletal associated protein)
- Pecam1 (platelet/endothelial cell adhesion molecule 1)
- Plec (plectin)
- Plg (plasminogen)
- Ppm1a (protein phosphatase 1A, magnesium dependent, alpha isoform)
- Ptk2 (PTK2 protein tyrosine kinase 2)
- Rab13 (RAB13, member RAS oncogene family)
- Rapgef1 (Rap guanine nucleotide exchange factor (GEF) 1)
- Rhob (ras homolog family member B)
- S1pr1 (sphingosine-1-phosphate receptor 1)
- Schip1 (schwannomin interacting protein 1)
- Sdc4 (syndecan 4)
- Setd3 (SET domain containing 3)
- Sgpl1 (sphingosine phosphate lyase 1)
- Sh3pxd2b (SH3 and PX domains 2B)
- Sox10 (SRY (sex determining region Y)-box 10)
- Spp1 (secreted phosphoprotein 1)
- Strip1 (striatin interacting protein 1)
- Syne2 (spectrin repeat containing, nuclear envelope 2)
- Tmem102 (transmembrane protein 102)
- Vcam1 (vascular cell adhesion molecule 1)
- Wdpcp (WD repeat containing planar cell polarity effector)
- Zfand5 (zinc finger, AN1-type domain 5)
- Zyx (zyxin)
